Set: L33-pancreas
Species: Homo sapiens
Database: Enrichr library Achilles fitness
Set type: genes whose shRNA knockdown changes the fitness of a cancer cell line more than in other lines
Resource: http://www.broadinstitute.org/achilles

Fitness increased (121):
ABCB5, ADK, ADPRHL1, AGAP2, AGAP7P, AHCTF1, ANKFY1, ARNT, BAAT, BCL2L1, BMP2K, BRWD1, CARS1, CCL25, CCL7, CCNK, CD72, CHFR, CUL9, CXCL16, DCP1A, DDX3X, DDX6, DLG2, DLX1,
DMAC2L, EDA, EED, EFEMP1, EIF2D, ESRRA, FBXL5, FBXW11, GFOD2, HCAR1, HIPK1, HLA-DQA1, HLX, HSDL1, HTR2B, IFT54, IKZF2, INSM2, KIR3DX1, LMO7, LYRM2, MAPK1, MAPK9, MAST2, MED16,
MIF, MITF, MPL, MRM2, MVD, NCR1, NDUFA8, NES, NFATC3, NPRL2, OR10R2, OR51F2, OTUD7A, PAQR3, PARP8, PKM, PLA2G7, PLCZ1, PLOD1, PLXNB2, POC1A, POLR3G, PRKAR1A, PSIP1, PTGR1,
PTGS2, PTPRCAP, PUF60, RAB33A, RAB5B, RABIF, RASD2, RASL10B, RGS4, RHAG, RNF168, RRAGC, RXFP4, RYK, S100A13, SLC15A4, SLC16A6, SLC37A1, SMPDL3A, STARD8, STAT5A, TAF2, TBX5, TCOF1, TFB2M,
TNK2, TSHZ2, TTLL1, UBE2A, UBE2J2, UBE3B, UCK1, UMODL1, USP7, YEATS4, ZFR, ZNF426, ZNF485, ZNF529, ZNF566, ZNF621, ZNF658, ZNF658B, ZNF860, ZP2, ZSCAN5A

Fitness decreased (163):
ABCB7, ABLIM3, ACTB, ADGRD2, ADGRE3, ADORA1, AIFM1, AQP3, ARAP1, ARF4, ARHGAP24, ARHGAP35, ARL13B, ARPC1B, ATP10A, ATP5F1A, ATP6V0A1, ATP6V1G2-DDX39B, BAZ1B, C1QBP, CACNA2D4, CALML3, CANX, CAPZB, CCR7,
CELSR1, CHRNA4, CHST14, CKAP5, CLDN14, CNGB3, COL5A2, COX8A, CP, CRX, CWC22, CYP11B2, CYP2A6, CYP2C9, DDX39B, DDX46, DNAJA3, DNAJB11, DNAJC8, EBNA1BP2, EIF2B3, ENC1, EP300, ERCC1, ERF,
ETNK1, EXOC2, EXOSC8, EZR, FETUB, FFAR3, FGD5, FIP1L1, FOXD4L4, FOXD4L5, GDF10, GPN3, GRSF1, GTPBP3, H2AC8, H2AZ1, HBE1, HCCS, HDAC8, HELLS, HMGB1, HPD, HRH2, HRK, HTRA4,
ICAM4, IDE, IFT27, IGF2R, IL1R1, ITGA2B, ITGA4, KCNG4, KLK1, LAMA3, LONP1, LSM3, LSM6, LY75, MAD2L1, MAP2K3, MBD1, MED14, METAP2, MLC1, MNT, MRPL38, MTA1, NAA10, NAA15,
NAA38, NDUFA9, NDUFB2, NDUFB9, NPHP4, NPTN, NUDT1, NUP205, NUP54, NUP58, OC90, OR2T1, OXCT1, PARP12, PEX1, PHACTR1, PHB2, PITRM1, PLRG1, PMPCB, PMS2, PNPT1, POLR1C, PSMC2, PTGER3,
RAB22A, RAB31, RAB43, RACGAP1, RGL4, RNF130, RNF149, RNF34, RNPS1, RPGR, RPP40, SCAP, SIX6, SLC16A5, SLC25A27, SLC6A9, SLIT2, SMPDL3B, SNRPC, SOX14, SRP19, SRSF7, SSB, SULT4A1, SYT9,
TFAP2E, THOC7, TRIM26, TRIM36, TSC22D4, UBAP1, UCHL3, UGT2B4, UNKL, USP40, ZFP62, ZNF41, ZNF800
